# CW2

Organism: Homo sapiens
Source: Harmonizome dataset CCLE Cell Line Gene Mutation Profiles
Set type: cell line
Association: gene-cell line associations by mutation of gene in cell line
Measurement: gene mutation by hybrid capture sequencing

A immortal human colon-derived cell line cell that has the characteristics: Colon carcinoma. CEA-positive, nude mouse-transplantable. (Cell Line Ontology, CLO_0050626)

Genes (710):
AAK1, ABCC4, ABI1, ABL2, ACACA, ACACB, ACSL6, ACVR1, ACVR1C, ACVR2A, ACVR2B, ADAM10, ADAM17, ADAM22, ADAM28, ADAMTS18, ADAMTS19, ADAMTS2, ADAMTS20, ADGRB1, ADGRB3, ADGRG4, AFDN, AFF1, AFF4,
AIFM1, AKAP12, AKAP4, AKAP6, AKAP9, AKT1, AKT2, ALK, ALPK2, ALS2, AMZ2, ANGPTL4, ANKK1, APAF1, APC, AR, ARAF, ARFGEF1, ARHGAP26, ARHGAP29, ARHGEF10, ARHGEF12, ASPH, ATIC, ATM,
ATP10A, ATP13A5, ATR, ATRX, AURKB, AXIN1, AXIN2, AXL, B3GALT6, BAG6, BAP1, BAX, BCL10, BCL11B, BCL2A1, BCL2L11, BCR, BIRC5, BIRC6, BLM, BLNK, BMF, BMP2K, BMP4, BMPR2,
BMX, BRAF, BRCA2, BRD3, BRSK1, BTK, BUB1, CACNA1F, CACNB2, CAD, CAMK1, CAMK1D, CAMK2B, CARD10, CARD11, CARD14, CASK, CASP1, CASP3, CASP7, CATSPERB, CBL, CCN3, CCNA1, CCNB1IP1,
CD160, CD40, CD44, CD79B, CDC25C, CDC42BPG, CDC73, CDH1, CDH11, CDH2, CDH3, CDK11B, CDK12, CDK14, CDK16, CDK7, CDK8, CDKL4, CERT1, CFI, CHD1, CHD5, CHD8, CHD9, CHEK2,
CIC, CIT, CLK1, CLTCL1, CNTN5, CNTN6, COA3, COL14A1, COPS5, COQ8A, COQ8B, CPAMD8, CREBBP, CRP, CRTC1, CRYBG1, CSF3R, CSMD3, CSNK1A1, CSNK1A1L, CSNK1G1, CSNK1G3, CSNK2A1, CSPG4, CSPP1,
CTBP2, CTNNA2, CTNNB1, CTSL, CXCL9, CYB5R4, CYCS, CYFIP1, CYLD, CYP19A1, CYP1B1, DACH1, DAPK1, DBN1, DCLK2, DCLK3, DDB2, DDR2, DDX1, DDX6, DEK, DFFB, DGKB, DICER1, DIP2C,
DLC1, DLL1, DLL4, DMPK, DNAH8, DNMT3B, DST, DSTYK, DVL1, DYRK1A, DYRK3, DYRK4, ECM1, EDN1, EDNRA, EEF2K, EGF, EGFR, EIF2AK3, EIF2AK4, EIF3A, EIF4G1, ELAVL1, ELK1, ELL,
ELN, EML4, EP300, EPHA1, EPHA2, EPHA4, EPHA5, EPHA6, EPHA7, EPHB1, EPHB2, EPHB4, EPHB6, EPS15, ERBB2, ERBB3, ERC1, ERCC3, ERCC4, ERCC6, ERLIN2, ESR1, ESS2, ETV1, EWSR1,
EXT1, EXT2, F8, FANCC, FANCE, FANCG, FANCL, FANCM, FASN, FBLN5, FBN1, FBN2, FFAR2, FGFR1, FGR, FH, FIP1L1, FLCN, FLI1, FLNA, FLNB, FLNC, FLT1, FMN2, FN1,
FNBP1, FOXO4, FOXP1, FRK, FSCB, FUS, FZD1, GAB1, GAS7, GATA1, GCNT2, GH1, GLG1, GLI2, GLI3, GLYATL2, GMPS, GNAS, GOPC, GPHN, GRB2, GRB7, GRIA3, GRIN2A, GUCY1A2,
GUCY2C, GUCY2F, HAPLN1, HDAC1, HDAC3, HDAC4, HDLBP, HEPH, HERC2, HGF, HIF1A, HIPK1, HIPK3, HLF, HMGA2, HMMR, HNF1A, HNRNPH1, HSP90B1, HSPB8, HUNK, ICAM1, IKBKB, IKBKE, IKZF3,
IL1A, IL1R2, IL1RAP, ILK, ING1, INHBA, INPP5D, INSR, INSRR, IRAK4, IRS1, ITGA5, ITIH6, ITPR1, ITPR2, JAK1, JAK3, JARID2, JUN, KALRN, KAT6A, KAT6B, KAT7, KDM6A, KDR,
KIAA1549, KIT, KLK7, KMT2A, KMT2C, KNL1, KRAS, KSR1, KSR2, KTN1, LAMA1, LATS2, LGR5, LMNB1, LMTK2, LRP1, LRP1B, LRP2, LRRC7, LRRK1, LRRK2, LZTR1, MAGEB16, MAK, MAML1,
MAML3, MAP2K1, MAP2K4, MAP2K6, MAP3K1, MAP3K11, MAP3K12, MAP3K13, MAP3K14, MAP3K19, MAP3K21, MAP3K4, MAP3K6, MAP3K7, MAP4K4, MAP4K5, MAPK1, MAPK10, MAPK11, MAPK6, MAPK7, MAPK8, MAPKBP1, MARK2, MAST2,
MAST4, MBIP, MCF2, MCM3AP, MCM4, MDM2, MECOM, MED13L, MELK, MERTK, MGA, MKRN3, MLH1, MLKL, MLLT3, MLLT6, MMP1, MPL, MPPED2, MSH6, MSN, MTMR11, MTOR, MTUS2, MUSK,
MUTYH, MYC, MYD88, MYH11, MYH9, MYLK, MYLK3, MYO18B, MYO3A, MYO3B, N4BP2, NACA, NAV3, NBN, NCAM1, NCAPD3, NCOA1, NCOA2, NCOA3, NCOA4, NEDD8, NEDD9, NEK11, NEK3, NEK4,
NEXMIF, NF1, NFKB1, NFKB2, NIPBL, NLK, NONO, NOTCH2, NOVA1, NPAT, NPM1, NPR1, NR1H2, NR1H3, NR2F1, NR3C1, NR4A3, NRK, NSD1, NSD2, NTRK3, NUAK1, NUMA1, NUP214, NUTM1,
NYNRIN, OBSCN, OLFM4, OMD, OSR1, P4HB, PAK2, PAK5, PAPPA, PARP1, PARP9, PAX3, PAX5, PAXIP1, PCDH15, PCM1, PCNA, PDCD11, PDE4DIP, PDGFA, PDGFRA, PDIK1L, PDK4, PDZRN4, PEAK1,
PER1, PEX5L, PGR, PHF3, PI4KB, PICALM, PIK3C2A, PIK3C2B, PIK3C2G, PIK3C3, PIK3CA, PIK3R1, PIK3R4, PIKFYVE, PINK1, PIP5K1A, PIP5K1B, PKHD1, PKN2, PLAG1, PLCG1, PLCG2, PLD1, PLEKHA5, PLK2,
PMS1, PMS2, PNCK, POMK, POU5F1B, PPARGC1A, PPM1E, PPP1R3A, PPP3CA, PPP3CB, PRAME, PREX2, PRKAA2, PRKACA, PRKCB, PRKCI, PRKCQ, PRKCZ, PRKD1, PRKDC, PRKG1, PRP4K, PRRX1, PTCH1, PTEN,
PTGS2, PTK7, PTPRC, PTPRD, PTPRT, PTPRU, PTTG1, PXDN, RAD50, RALBP1, RAP1GDS1, RAPGEF2, RARA, RASGRF2, RBL2, RBM15, RBPJ, RECQL4, RELA, REM1, RET, RFC4, RGL1, RGL2, RGL3,
RGL4, RHEB, RIF1, RIMS2, RIOK2, RIPK1, RIPK2, RNF130, ROBO1, ROBO2, ROCK1, ROCK2, ROR2, ROS1, RPGRIP1, RPL22, RPN1, RPS6KA6, RPS6KB2, RPTOR, RUNX1, RXRA, SACS, SCRIB, SCYL1,
SCYL2, SEMA3B, SEPTIN9, SETDB1, SGK1, SGK3, SHC1, SIK1, SKP2, SLC45A3, SLCO4A1, SLK, SMAD7, SMARCA4, SMC2, SMG1, SMO, SMURF2, SNAPC5, SNRK, SORL1, SOS1, SOX10, SPEG, SPEN,
SPRY2, SPTAN1, SRPK2, SRPK3, STAG3, STAT1, STAT5B, STAT6, STK10, STK16, STK25, STK3, STK31, STK32C, STK36, STK4, STRN4, STYK1, SUFU, SULF1, SULF2, TAB2, TAF1, TAOK1, TAOK3,
TBCK, TBX22, TCF12, TCL1A, TCL6, TEK, TENM1, TERT, TET1, TFDP1, TFEB, TG, TGFB2, TGFB3, TGFBR2, THRAP3, TIAM1, TIE1, TLE1, TLK1, TLR4, TMEM123, TMEM200A, TNFRSF11B, TNFSF11,
TNKS2, TNN, TOP1, TOP2A, TOP2B, TOPBP1, TOX3, TP53BP1, TP63, TP73, TPH1, TPPP, TPR, TRAF2, TRIB2, TRIM24, TRIM33, TRIM37, TRIO, TRIP13, TRPM6, TRPM8, TRPS1, TRRAP, TSC1,
TSC2, TTBK2, TTK, TTL, TTN, TWF1, TYRO3, UBE3B, UBR5, ULK2, ULK4, UNC13C, UNC79, VAV1, VCPIP1, VDR, VEGFC, VEGFD, VPS13B, WEE2, WNK1, WNK2, WNK3, WNK4, XPA,
XPC, XPO5, YES1, ZAP70, ZBTB16, ZFYVE9, ZMYM2, ZNF331, ZNF384, ZNF608
